GO term: lateral cortical node assembly
Species: Aspergillus nidulans FGSC A4
Database: Gene Ontology annotations
Description: The aggregation, arrangement and bonding together of a set of components to form a lateral cortical node.
Identifier: GO:1903359
Synonyms: lateral cortical node formation; Skb1-containing cortical node assembly; Skb1-containing cortical node formation
Parent terms: is a protein-containing complex assembly
Aspect: biological process
Evidence codes: IEA electronic annotation

Genes annotated directly (1):
- ANIA_00134 (protein arginine N-methyltransferase): involved in, IEA
